GO term: adenyl nucleotide binding
Species: Mus musculus
Database: Gene Ontology annotations
Description: Binding to an adenyl nucleotide, an adenosine esterified with (ortho)phosphate.
Identifier: GO:0030554
Parent terms: is a purine nucleotide binding
Child terms with annotated genes: adenyl deoxyribonucleotide binding (5); adenyl ribonucleotide binding (1225); NADP binding (59); NAD binding (67)
Aspect: molecular function
Further genes annotated only to more specific terms: 1339
Evidence codes: ISO sequence orthology

Genes annotated directly (1):
- Ahcy (S-adenosylhomocysteine hydrolase): enables, ISO
